Organism: Homo sapiens
Source: Harmonizome dataset PFOCR Pathway Figure Associations 2024
Set type: pathway
Association: protein-pathway associations extracted from figures in published literature
Measurement: association by literature curation

Genes (9):
FLI1 IGF1 IGF1R MTOR PTEN RHEB RICTOR TSC1 TSC2

Gene set: PMC3071831__F7
Targeted Morphoproteomic Profiling of Ewing's Sarcoma Treated with Insulin-Like Growth Factor 1 Receptor (IGF1R) Inhibitors: Response/Resistance Signatures (Pathway Figure Optical Character Recognition, )
Study: PMC3071831
Link: https://pfocr.wikipathways.org/figures/PMC3071831__F7.html
